# cellular response to metal ion

Organism: Homo sapiens
Source: miEAA, miRPathDB GO Biological process mature

microRNAs (19):
hsa-miR-101-3p, hsa-miR-130a-3p, hsa-miR-132-3p, hsa-miR-133b, hsa-miR-153-3p, hsa-miR-155-5p, hsa-miR-196b-5p, hsa-miR-199a-5p, hsa-miR-203a-3p, hsa-miR-21-5p, hsa-miR-214-3p, hsa-miR-223-3p, hsa-miR-27a-5p, hsa-miR-34a-5p, hsa-miR-378a-3p, hsa-miR-451a, hsa-miR-4804-3p, hsa-miR-668-3p, hsa-miR-9-5p
